MAPK8 (mitogen-activated protein kinase 8)
Homo sapiens, KEA3, Cheng.KSIN library

Content: kinase-substrate interactions compiled by Cheng and colleagues

Substrates (103):
AIMP1 APBB1 APLP2 APP AR ARAP1 ASAP2 ATF2 ATF7 ATN1 BCL2 BCL2L1 BCL2L11 BMF BRCA1 CDC25B CDC25C CDKN1A CDT1 CTBP1 CTNNB1 EDF1 EIF4A2 EIF4ENIF1 ELK1
ERF ETV1 EWSR1 FBL FBXO3 FOSL1 FOXO4 HNRNPK HSF1 IRF3 IRS1 JUN JUNB JUND KAT5 KRT8 LAT LZTS1 MAPK1 MAPK12 MAPK8IP1 MAPT MCL1 MDM4 MITF
MTF2 MYC NCOA3 NCOA4 NFATC4 NPM1 NR3C1 NR4A1 NUCLEOLIN PPARA PPARG PPP1R13L PPP2R1A PXN RARA RCHY1 RNH1 RPA1 RPA2 RUVBL2 RXRA SF3B1 SFN SIRT1 SMAD3
SMAD4 SNRNP70 SP1 SRF STAT3 STAT6 STK4 STUB1 SUMO1 SUMO3 SUMO4 TP53 TRIM24 TRIM28 TRIP6 TWIST1 UBE2A VDAC1 XPA XPO1 XRCC4 YWHAB YWHAE YWHAH YWHAZ
ZBTB16 ZHX1 ZNF385A
